glucose import (GO:0046323)
Homo sapiens, miEAA, GO Annotations indirect mature

microRNAs (159):
hsa-miR-103a-3p hsa-miR-106a-5p hsa-miR-106b-5p hsa-miR-107 hsa-miR-10a-5p hsa-miR-10b-5p hsa-miR-1179 hsa-miR-1182 hsa-miR-1185-5p hsa-miR-1200 hsa-miR-122-5p hsa-miR-1225-3p hsa-miR-1255a hsa-miR-1255b-5p hsa-miR-125b-5p hsa-miR-1262 hsa-miR-1286 hsa-miR-1291 hsa-miR-1296-5p hsa-miR-132-3p hsa-miR-1321 hsa-miR-143-3p hsa-miR-148a-3p hsa-miR-148b-3p hsa-miR-149-5p
hsa-miR-150-5p hsa-miR-1538 hsa-miR-15a-5p hsa-miR-15b-5p hsa-miR-16-5p hsa-miR-181a-5p hsa-miR-181b-5p hsa-miR-181c-5p hsa-miR-181d-5p hsa-miR-183-5p hsa-miR-1914-5p hsa-miR-195-5p hsa-miR-214-5p hsa-miR-218-5p hsa-miR-22-3p hsa-miR-222-3p hsa-miR-223-3p hsa-miR-24-3p hsa-miR-2909 hsa-miR-29a-3p hsa-miR-29b-3p hsa-miR-29c-3p hsa-miR-3064-5p hsa-miR-3121-5p hsa-miR-3135b
hsa-miR-3153 hsa-miR-3154 hsa-miR-3184-3p hsa-miR-320a-3p hsa-miR-324-3p hsa-miR-335-5p hsa-miR-34a-5p hsa-miR-3652 hsa-miR-365a-3p hsa-miR-365b-3p hsa-miR-376a-3p hsa-miR-3907 hsa-miR-424-5p hsa-miR-4251 hsa-miR-4267 hsa-miR-4268 hsa-miR-4310 hsa-miR-4323 hsa-miR-4324 hsa-miR-4329 hsa-miR-4430 hsa-miR-4434 hsa-miR-4436a hsa-miR-4448 hsa-miR-4499
hsa-miR-4505 hsa-miR-4510 hsa-miR-4516 hsa-miR-4524a-5p hsa-miR-4524b-5p hsa-miR-4531 hsa-miR-4638-5p hsa-miR-4641 hsa-miR-4654 hsa-miR-4708-5p hsa-miR-4709-3p hsa-miR-4739 hsa-miR-4745-3p hsa-miR-4747-3p hsa-miR-4756-5p hsa-miR-4769-5p hsa-miR-4770 hsa-miR-484 hsa-miR-490-5p hsa-miR-497-5p hsa-miR-498-5p hsa-miR-5000-3p hsa-miR-5008-3p hsa-miR-500a-5p hsa-miR-503-5p
hsa-miR-504-3p hsa-miR-511-3p hsa-miR-5187-5p hsa-miR-539-5p hsa-miR-544b hsa-miR-548ac hsa-miR-548as-3p hsa-miR-548bb-3p hsa-miR-548d-3p hsa-miR-548h-3p hsa-miR-548z hsa-miR-5584-5p hsa-miR-5586-5p hsa-miR-562 hsa-miR-5681a hsa-miR-5703 hsa-miR-576-3p hsa-miR-5787 hsa-miR-606 hsa-miR-6077 hsa-miR-6088 hsa-miR-6127 hsa-miR-6129 hsa-miR-6130 hsa-miR-6133
hsa-miR-646 hsa-miR-6504-5p hsa-miR-6514-3p hsa-miR-6514-5p hsa-miR-6728-5p hsa-miR-6733-5p hsa-miR-6737-3p hsa-miR-6739-5p hsa-miR-6760-5p hsa-miR-6761-5p hsa-miR-6771-3p hsa-miR-6772-3p hsa-miR-6782-5p hsa-miR-6811-3p hsa-miR-6821-5p hsa-miR-6838-5p hsa-miR-6842-3p hsa-miR-6847-3p hsa-miR-6853-5p hsa-miR-6857-3p hsa-miR-6870-3p hsa-miR-6873-5p hsa-miR-6880-5p hsa-miR-6882-3p hsa-miR-7106-5p
hsa-miR-7157-3p hsa-miR-7157-5p hsa-miR-7515 hsa-miR-766-5p hsa-miR-873-3p hsa-miR-892c-5p hsa-miR-92a-1-5p hsa-miR-93-5p hsa-miR-98-5p
